# protein import into mitochondrial matrix

Organism: Xenopus tropicalis
Source: Gene Ontology annotations
Aspect: biological process
Evidence codes: IBA biological aspect of ancestor; IEA electronic annotation; ISS sequence or structural similarity

The import of proteins with mitochondrial targeting sequence from the cytosol across the mitochondrial outer and inner membranes into the matrix via TOM-TIM23-PAM.

Genes annotated directly (2):
- tomm7 (translocase of outer mitochondrial membrane 7 homolog): acts upstream of or within, IEA
- tomm40 (translocase of outer mitochondrial membrane 40 homolog): acts upstream of or within, IEA; ISS | involved in, IBA

Genes annotated directly: acts upstream of or within, IEA | involved in, IBA (6):
pam16 timm21 timm23 timm44 tomm20 tomm40l

Genes annotated directly: involved in, IBA (11):
dnajc15, dnajc19, dnlz, grpel1, grpel2, romo1, timm17a, timm17b, timm50, tomm22, tomm70

Identifier: GO:0030150
Synonyms: mitochondrial matrix protein import; protein transport into mitochondrial matrix; TOM-TIM23-PAM presequence matrix import pathway
Parent terms: is a protein transmembrane import into intracellular organelle; is a protein localization to mitochondrion; is a import into the mitochondrion; is a mitochondrial protein import pathway
